# anthrax disease

Organism: Mus musculus
Source: Alliance of Genome Resources disease annotations
Evidence codes: IEA electronic annotation

A primary bacterial infectious disease that results in infection located in skin, located in lung lymph nodes or located in gastrointestinal tract, has material basis in Bacillus anthracis, transmitted by contact with infected animals or animal products, transmitted by airborne spores or transmitted by ingestion of undercooked meat from infected animals and has symptom skin ulcer, has symptom nausea, has symptom poor appetite, has symptom bloody diarrhea, has symptom fever or has symptom shortness of breath.

Associated genes (1):
- Antxr2 (anthrax toxin receptor 2): implicated via orthology, IEA based on Antxr2 (Rno)

Identifier: DOID:7427
Synonyms: anthrax
Parent terms: is a primary bacterial infectious disease; is a Bacillaceae Infections
